# GO0006699 bile acid biosynthetic process

Organism: Homo sapiens
Source: miEAA, miRWalk GO mature

microRNAs (17):
- hsa-let-7b-5p
- hsa-miR-1-3p
- hsa-miR-10a-5p
- hsa-miR-122-5p
- hsa-miR-1260b
- hsa-miR-155-5p
- hsa-miR-16-5p
- hsa-miR-193b-3p
- hsa-miR-26b-5p
- hsa-miR-324-5p
- hsa-miR-335-5p
- hsa-miR-33a-5p
- hsa-miR-422a
- hsa-miR-484
- hsa-miR-769-5p
- hsa-miR-9-5p
- hsa-miR-92a-3p
